Organism: Homo sapiens
Source: Enrichr library huMAP
Set type: proteins that physically interact with the named protein or belong to its complex
Resource: http://proteincomplexes.org/

Genes (18):
- PSMD7 (proteasome 26S subunit, non-ATPase 7)
- PSMD14 (proteasome 26S subunit, non-ATPase 14)
- PAAF1 (proteasomal ATPase associated factor 1)
- PSMC3 (proteasome 26S subunit, ATPase 3)
- PSMD4 (proteasome 26S subunit ubiquitin receptor, non-ATPase 4)
- MACF1 (microtubule actin crosslinking factor 1)
- USP14 (ubiquitin specific peptidase 14)
- PSMD12 (proteasome 26S subunit, non-ATPase 12)
- PSMC2 (proteasome 26S subunit, ATPase 2)
- PSMD2 (proteasome 26S subunit ubiquitin receptor, non-ATPase 2)
- GNPNAT1 (glucosamine-phosphate N-acetyltransferase 1)
- PSMD1 (proteasome 26S subunit, non-ATPase 1)
- PSMD13 (proteasome 26S subunit, non-ATPase 13)
- PSMD8 (proteasome 26S subunit, non-ATPase 8)
- PSMD9 (proteasome 26S subunit, non-ATPase 9)
- PSMC1 (proteasome 26S subunit, ATPase 1)
- PSMD5 (proteasome 26S subunit, non-ATPase 5)
- PSMD3 (proteasome 26S subunit, non-ATPase 3)

Set: PSMC6
